Disease: oropharyngeal squamous cell carcinoma
Species: Homo sapiens
Database: Rat Genome Database disease ontology annotations
Description: An oropharynx cancer that derives from squamous epithelial cells.
Identifier: DOID:0070664
Synonyms: epidermoid carcinoma of the oropharynx; OPSCC
Parent terms: is a squamous cell carcinoma; is a oropharynx cancer
Evidence codes: IAGP association of genotype and phenotype

Genes annotated directly (1):
- FANCM (FA complementation group M): IAGP from ClinVar PMID:25741868
